Kinome_1263
Homo sapiens, DSigDB

Evidence: kinase inhibitor profiling, Roche panel

Targets (1):
- WEE1 (WEE1 G2 checkpoint kinase): Ki 7.94328 nM
